GO term: L-isoleucine biosynthetic process
Species: Candida dubliniensis CD36
Database: Gene Ontology annotations
Description: The chemical reactions and pathways resulting in the formation of L-isoleucine.
Identifier: GO:1901705
Synonyms: L-isoleucine anabolism; L-isoleucine biosynthesis; L-isoleucine formation; L-isoleucine synthesis
Parent terms: is a aspartate family amino acid biosynthetic process; is a branched-chain amino acid biosynthetic process
Aspect: biological process
Evidence codes: IEA electronic annotation

Genes annotated directly (3):
- ILV3 (dihydroxy-acid dehydratase): acts upstream of or within, IEA
- ILV2 (acetolactate synthase catalytic subunit): acts upstream of or within, IEA
- BAT21 (branched-chain-amino-acid transaminase): acts upstream of or within, IEA
